LIN54 (Homo sapiens): relations recorded in MSigDB transcription factor motif sets

LIN54 has its expression controlled by ATF3; CEBPA; CREB1; DBP; FOXF2; FOXO4; GCM1; MAFG; NF1; NFE2L1; NFE2L2; NKX2-1; NR1H4; NR3C1; POU2F1; POU3F2; STAT5A; STAT5B; TFCP2.